# pulmonary alveolar microlithiasis

Organism: Mus musculus
Source: Alliance of Genome Resources disease annotations
Evidence codes: IEA electronic annotation

A lung disease that is characterized the accumulation of tiny fragments of calcium phosphate gradually accumulate in the alveoli of the lungs.

Associated genes (1):
- Slc34a2 (solute carrier family 34 (sodium phosphate), member 2): implicated via orthology, IEA based on SLC34A2 (Hsa)

Identifier: DOID:12117
Synonyms: SLC34A2-related condition
Parent terms: is a calcinosis; is a lung disease
